MP_PERSISTENT_TRUNCUS_ARTERIOSUS_TYPE_I
Mus musculus, MSigDB 2026.2.Mm, Mammalian Phenotype Ontology

complete failure of the common arterial trunk opening out of both ventricles to divide into the aorta and pulmonary artery during development; type i is characterized by origin of a single pulmonary trunk from the left lateral aspect of the common trunk, with branching of the left and right pulmonary arteries from the pulmonary trunk

Exact source: MP:0011661

Members (5):
Bmpr2, Lrp2, Plxnd1, Snx17, Tbc1d32
